endodermal digestive tract morphogenesis
Xenopus laevis, Gene Ontology annotations

The process in which the anatomical structures of the endodermal digestive tract are generated and organized. The endodermal digestive tract includes those portions of the digestive tract that are derived from endoderm.

Identifier: GO:0061031
Parent terms: is a digestive tract morphogenesis
Aspect: biological process
Evidence codes: IMP mutant phenotype; ISS sequence or structural similarity

Genes annotated directly (3):
- id2.S (inhibitor of DNA binding 2 S homeolog): acts upstream of or within, ISS
- sfrp5.L (secreted frizzled-related protein 5 L homeolog): acts upstream of or within, IMP PMID:18981481
- id2.L (inhibitor of DNA binding 2 L homeolog): acts upstream of or within, ISS
